Organism: Mus musculus
Source: miEAA, GO Annotations indirect mature

microRNAs (12):
- mmu-miR-181a-5p
- mmu-miR-669e-5p
- mmu-miR-1933-3p
- mmu-miR-362-5p
- mmu-miR-431-5p
- mmu-miR-301b-3p
- mmu-miR-677-5p
- mmu-miR-15a-5p
- mmu-miR-706
- mmu-miR-19b-3p
- mmu-miR-324-3p
- mmu-miR-3074-2-3p

microRNA set: heparin metabolic process (GO:0030202)
